Organism: Mus musculus (genes given as human orthologs)
Source: Harmonizome dataset MPO Gene-Phenotype Associations
Set type: phenotype
Association: gene-phenotype associations from phenotyping studies of knockout mice
Measurement: association by various assays depending on phenotype

Genes (23):
- COL4A3 (collagen type IV alpha 3 chain)
- CRIM1 (cysteine rich transmembrane BMP regulator 1)
- CYBB (cytochrome b-245 beta chain)
- FXYD4 (FXYD domain containing ion transport regulator 4)
- GRM1 (glutamate metabotropic receptor 1)
- HNF1A (HNF1 homeobox A)
- INS (insulin)
- KCNJ1 (potassium inwardly rectifying channel subfamily J member 1)
- KCNMB1 (potassium calcium-activated channel subfamily M regulatory beta subunit 1)
- LAMB2 (laminin subunit beta 2)
- LGMN (legumain)
- MAS1 (MAS1 proto-oncogene, G protein-coupled receptor)
- MYO1E (myosin IE)
- PARP1 (poly(ADP-ribose) polymerase 1)
- PTGS1 (prostaglandin-endoperoxide synthase 1)
- PTGS2 (prostaglandin-endoperoxide synthase 2)
- PTPRO (protein tyrosine phosphatase receptor type O)
- REN (renin)
- SERPINC1 (serpin family C member 1)
- SGK1 (serum/glucocorticoid regulated kinase 1)
- SLC4A5 (solute carrier family 4 member 5)
- UMOD (uromodulin)
- VEGFA (vascular endothelial growth factor A)

Set: abnormal renal glomerular filtration
anomaly in the process in which plasma is filtered through the glomerular membrane which consists of capillary endothelial cells, the basement membrane, and epithelial cells (Mammalian Phenotype Ontology, MP_0013284)
Link: http://www.informatics.jax.org/searches/Phat.cgi?id=MP:0013284
